# decreased femoral compact bone area

Organism: Mus musculus
Source: Mouse Genome Informatics, Mammalian Phenotype annotations of single-gene genotypes

reduction in the total amount of cross-sectional area of compact bone tissue in the femur

Genes whose perturbation gives this phenotype (5):
- Ppib (peptidylprolyl isomerase B): Ppib<Gt(RST139)Byg>/Ppib<Gt(RST139)Byg> PMID:24968150
- Wnt16 (WNT family member 16): Wnt16<tm1Lex>/Wnt16<tm1Lex> PMID:22792071
- Son (Son DNA binding protein): Son<em1.1Bcgen>/Son<+> PMID:38290089
- Esr1 (estrogen receptor 1 (alpha)): Esr1<tm1Ksk>/Esr1<tm1Ksk> PMID:10805804
- Klf10 (Kruppel-like transcription factor 10): Klf10<tm1Sub>/Klf10<tm1Sub> PMID:16876494

Identifier: MP:0021182
Synonyms: decreased compact bone area of femur; decreased compact bone cross-sectional area of femur; reduced femoral compact bone area
Parent terms: is a abnormal femur morphology; is a decreased compact bone area
